Organism: Homo sapiens
Source: TFLink, small- and large-scale evidence (part 5 of 5)

Targets, continued:
SRP72, SRP9, SRPK1, SRPK2, SRPRA, SRPRB, SRPX, SRPX2, SRR, SRRD, SRRM1, SRRM2, SRRM3, SRRM4, SRRM5, SRRT, SRSF1, SRSF10, SRSF11, SRSF12, SRSF2, SRSF3, SRSF4, SRSF5, SRSF6,
SRSF7, SRSF8, SRSF9, SRXN1, SS18, SS18L1, SS18L2, SSB, SSBP1, SSBP2, SSBP3, SSBP4, SSC4D, SSC5D, SSH1, SSH2, SSH3, SSMEM1, SSNA1, SSPN, SSPOP, SSR1, SSR2, SSR3, SSR4,
SSRP1, SST, SSTR2, SSTR5, SSU72, SSU72L6, SSX2IP, ST13, ST18, ST20, ST3GAL1, ST3GAL2, ST3GAL3, ST3GAL4, ST3GAL5, ST3GAL6, ST6GAL1, ST6GAL2, ST6GALNAC1, ST6GALNAC2, ST6GALNAC3, ST6GALNAC4, ST6GALNAC5, ST6GALNAC6, ST7,
ST7L, ST8SIA1, ST8SIA2, ST8SIA4, ST8SIA6, STAB1, STAB2, STAC, STAC2, STAG1, STAG2, STAG3, STAM, STAM2, STAMBP, STAMBPL1, STAP2, STAR, STARD10, STARD13, STARD3, STARD3NL, STARD4, STARD5, STARD6,
STARD7, STARD8, STARD9, STAT1, STAT2, STAT3, STAT4, STAT5A, STAT5B, STAT6, STAU1, STAU2, STBD1, STC1, STC2, STEAP1, STEAP1B, STEAP2, STEAP3, STEAP4, STEEP1, STIL, STIM1, STIM2, STIMATE,
STIMATE-MUSTN1, STING1, STIP1, STK10, STK11, STK11IP, STK16, STK17A, STK17B, STK24, STK25, STK26, STK3, STK32A, STK32B, STK32C, STK33, STK35, STK36, STK38, STK38L, STK39, STK4, STK40, STKLD1,
STMN1, STMN3, STMND1, STMP1, STN1, STOM, STOML1, STOML2, STON1, STON2, STOX1, STOX2, STPG1, STPG2, STPG4, STRA6, STRADA, STRADB, STRAP, STRBP, STRIP1, STRIP2, STRN, STRN3, STRN4,
STS, STT3A, STT3B, STUB1, STUM, STX10, STX11, STX12, STX16, STX16-NPEPL1, STX17, STX18, STX19, STX1A, STX1B, STX2, STX3, STX4, STX5, STX6, STX7, STX8, STXBP1, STXBP2, STXBP3,
STXBP4, STXBP5, STXBP5L, STXBP6, STYK1, STYX, STYXL1, SUB1, SUCLA2, SUCLG1, SUCLG2, SUCO, SUDS3, SUFU, SUGCT, SUGP1, SUGP2, SUGT1, SULF1, SULF2, SULT1A1, SULT1A2, SULT1B1, SULT1C3, SULT1C4,
SULT2A1, SULT2B1, SULT4A1, SULT6B1, SUMF1, SUMF2, SUMO1, SUMO2, SUMO3, SUN1, SUN2, SUN5, SUOX, SUPT16H, SUPT20H, SUPT3H, SUPT4H1, SUPT5H, SUPT6H, SUPT7L, SUPV3L1, SURF1, SURF2, SURF4, SURF6,
SUSD1, SUSD3, SUSD4, SUSD5, SUSD6, SUV39H1, SUV39H2, SUZ12, SV2A, SV2B, SV2C, SVBP, SVEP1, SVIL, SVIP, SVOP, SVOPL, SWAP70, SWI5, SWSAP1, SWT1, SYAP1, SYBU, SYCE1L, SYCE2,
SYCE3, SYCN, SYCP1, SYCP2, SYCP2L, SYDE1, SYDE2, SYF2, SYK, SYMPK, SYN1, SYN2, SYN3, SYNC, SYNCRIP, SYNDIG1, SYNDIG1L, SYNE1, SYNE2, SYNE4, SYNGAP1, SYNGR1, SYNGR2, SYNGR4, SYNJ1,
SYNJ2, SYNJ2BP, SYNJ2BP-COX16, SYNM, SYNPO, SYNPO2, SYNPR, SYNRG, SYP, SYPL1, SYPL2, SYS1, SYS1-DBNDD2, SYT1, SYT10, SYT11, SYT12, SYT13, SYT14, SYT17, SYT2, SYT3, SYT4, SYT5, SYT6,
SYT7, SYT8, SYT9, SYTL1, SYTL2, SYTL3, SYTL4, SYTL5, SYVN1, SZRD1, SZT2, TAB1, TAB2, TAB3, TAC1, TAC3, TACC1, TACC2, TACC3, TACO1, TACR1, TACSTD2, TADA1, TADA2B, TADA3,
TAF1, TAF10, TAF11, TAF12, TAF13, TAF15, TAF1A, TAF1B, TAF1C, TAF1D, TAF2, TAF3, TAF4, TAF4B, TAF5, TAF5L, TAF6, TAF6L, TAF7, TAF8, TAF9, TAF9B, TAFA2, TAFA3, TAFA5,
TAFAZZIN, TAGAP, TAGLN, TAGLN2, TAGLN3, TAL1, TAL2, TALDO1, TAMALIN, TAMM41, TANC1, TANC2, TANGO2, TANGO6, TANK, TAOK1, TAOK2, TAOK3, TAP1, TAP2, TAPBP, TAPBPL, TAPT1, TARBP1, TARBP2,
TARDBP, TARS1, TARS2, TARS3, TAS1R1, TAS1R3, TAS2R1, TAS2R14, TAS2R42, TASOR, TASOR2, TASP1, TATDN1, TATDN2, TATDN3, TAX1BP1, TAX1BP3, TBC1D1, TBC1D10A, TBC1D10B, TBC1D10C, TBC1D12, TBC1D13, TBC1D14, TBC1D15,
TBC1D16, TBC1D17, TBC1D19, TBC1D2, TBC1D20, TBC1D22A, TBC1D22B, TBC1D23, TBC1D24, TBC1D25, TBC1D26, TBC1D2B, TBC1D30, TBC1D31, TBC1D32, TBC1D4, TBC1D5, TBC1D7, TBC1D8, TBC1D8B, TBC1D9, TBC1D9B, TBCA, TBCB, TBCC,
TBCCD1, TBCD, TBCE, TBCEL, TBCK, TBK1, TBKBP1, TBL1X, TBL1XR1, TBL1Y, TBL2, TBL3, TBP, TBPL1, TBPL2, TBR1, TBX1, TBX10, TBX18, TBX2, TBX20, TBX21, TBX3, TBX4, TBX6,
TBXA2R, TBXAS1, TCAF1, TCAF2C, TCAIM, TCAP, TCEA1, TCEA2, TCEA3, TCEAL1, TCEAL3, TCEAL4, TCEAL7, TCEAL8, TCEAL9, TCEANC, TCEANC2, TCERG1, TCERG1L, TCF12, TCF15, TCF19, TCF20, TCF24, TCF25,
TCF3, TCF4, TCF7, TCF7L1, TCF7L2, TCFL5, TCHHL1, TCHP, TCIM, TCIRG1, TCN2, TCOF1, TCP1, TCP10L, TCP11, TCP11L1, TCP11L2, TCTA, TCTN1, TCTN2, TCTN3, TDG, TDH, TDP1, TDP2,
TDRD1, TDRD10, TDRD12, TDRD3, TDRD5, TDRD6, TDRD7, TDRD9, TDRKH, TDRP, TEAD1, TEAD2, TEAD3, TEAD4, TEC, TECPR1, TECPR2, TECR, TEDC1, TEDC2, TEDDM1, TEF, TEFM, TEKT1, TEKT2,
TEKT3, TEKTIP1, TEKTL1, TELO2, TEN1, TENM2, TENM3, TENM4, TENT2, TENT4A, TENT4B, TENT5A, TENT5B, TENT5C, TENT5D, TEP1, TEPSIN, TERF1, TERF2, TERF2IP, TERT, TES, TESC, TESK1, TESK2,
TESMIN, TET1, TET2, TET3, TEX10, TEX13D, TEX14, TEX15, TEX2, TEX22, TEX26, TEX261, TEX264, TEX30, TEX38, TEX44, TEX48, TEX52, TEX54, TEX9, TF, TFAM, TFAP2A, TFAP2C, TFAP2D,
TFAP2E, TFAP4, TFB1M, TFB2M, TFCP2, TFCP2L1, TFDP1, TFDP2, TFE3, TFEB, TFEC, TFF1, TFF3, TFG, TFIP11, TFPI, TFPI2, TFPT, TFR2, TFRC, TG, TGDS, TGFA, TGFB1, TGFB1I1,
TGFB2, TGFB3, TGFBI, TGFBR1, TGFBR2, TGFBR3, TGFBR3L, TGFBRAP1, TGIF1, TGIF2, TGIF2-RAB5IF, TGM2, TGM4, TGM5, TGM7, TGOLN2, TGS1, THADA, THAP1, THAP10, THAP11, THAP12, THAP2, THAP3, THAP4,
THAP5, THAP6, THAP7, THAP8, THAP9, THBD, THBS1, THBS2, THBS3, THBS4, THEM4, THEM6, THG1L, THNSL1, THNSL2, THOC1, THOC2, THOC3, THOC5, THOC6, THOC7, THOP1, THPO, THRA, THRAP3,
THRB, THRSP, THSD1, THSD4, THSD7A, THSD7B, THSD8, THTPA, THUMPD1, THUMPD2, THUMPD3, THY1, THYN1, TIA1, TIAL1, TIAM1, TIAM2, TICAM1, TICAM2, TICRR, TIE1, TIFA, TIGAR, TIGD1, TIGD2,
TIGD3, TIGD4, TIGD5, TIGD6, TIGD7, TIGIT, TIMCC, TIMELESS, TIMM10, TIMM10B, TIMM13, TIMM17A, TIMM17B, TIMM21, TIMM22, TIMM23, TIMM23B, TIMM29, TIMM44, TIMM50, TIMM8A, TIMM8B, TIMM9, TIMMDC1, TIMP1,
TIMP2, TIMP3, TIMP4, TINAGL1, TINCR, TINF2, TIPARP, TIPE1, TIPE2, TIPE3, TIPIN, TIPRL, TIRAP, TJAP1, TJP1, TJP2, TJP3, TK1, TK2, TKFC, TKT, TKTL1, TLCD1, TLCD2, TLCD3A,
TLCD3B, TLCD4, TLCD4-RWDD3, TLCD5, TLDC2, TLE1, TLE2, TLE3, TLE4, TLE5, TLE6, TLK1, TLK2, TLL1, TLL2, TLN1, TLN2, TLNRD1, TLR1, TLR2, TLR3, TLR4, TLR5, TLR6, TLX3,
TM2D1, TM2D2, TM2D3, TM4SF1, TM4SF18, TM4SF19, TM4SF4, TM4SF5, TM6SF1, TM7SF2, TM7SF3, TM9SF1, TM9SF2, TM9SF3, TM9SF4, TMA16, TMA7, TMBIM1, TMBIM4, TMBIM6, TMC1, TMC4, TMC5, TMC6, TMC7,
TMC8, TMCC1, TMCC2, TMCC3, TMCO1, TMCO2, TMCO4, TMCO6, TMED1, TMED10, TMED2, TMED3, TMED4, TMED5, TMED7, TMED8, TMED9, TMEFF1, TMEFF2, TMEM100, TMEM101, TMEM102, TMEM105, TMEM106A, TMEM106B,
TMEM106C, TMEM107, TMEM108, TMEM109, TMEM11, TMEM114, TMEM115, TMEM116, TMEM117, TMEM119, TMEM120A, TMEM120B, TMEM121, TMEM121B, TMEM123, TMEM125, TMEM126A, TMEM126B, TMEM127, TMEM128, TMEM129, TMEM130, TMEM131, TMEM131L, TMEM132A,
TMEM132B, TMEM132D, TMEM132E, TMEM134, TMEM135, TMEM138, TMEM139, TMEM140, TMEM141, TMEM143, TMEM144, TMEM145, TMEM147, TMEM14A, TMEM14B, TMEM14C, TMEM150A, TMEM150B, TMEM150C, TMEM151A, TMEM151B, TMEM154, TMEM156, TMEM158, TMEM160,
TMEM161A, TMEM161B, TMEM163, TMEM164, TMEM165, TMEM167A, TMEM167B, TMEM168, TMEM169, TMEM17, TMEM170A, TMEM170B, TMEM175, TMEM177, TMEM178A, TMEM178B, TMEM179, TMEM179B, TMEM18, TMEM181, TMEM182, TMEM183A, TMEM184A, TMEM184B, TMEM184C,
TMEM185A, TMEM185B, TMEM186, TMEM187, TMEM190, TMEM191C, TMEM192, TMEM196, TMEM198, TMEM200A, TMEM200B, TMEM200C, TMEM201, TMEM203, TMEM204, TMEM205, TMEM208, TMEM209, TMEM210, TMEM214, TMEM215, TMEM216, TMEM217, TMEM218, TMEM219,
TMEM220, TMEM221, TMEM222, TMEM223, TMEM229A, TMEM229B, TMEM230, TMEM231, TMEM232, TMEM233, TMEM234, TMEM235, TMEM237, TMEM238, TMEM238L, TMEM239, TMEM240, TMEM242, TMEM243, TMEM244, TMEM245, TMEM247, TMEM248, TMEM25, TMEM250,
TMEM253, TMEM254, TMEM255A, TMEM255B, TMEM256, TMEM256-PLSCR3, TMEM258, TMEM259, TMEM26, TMEM260, TMEM263, TMEM265, TMEM266, TMEM267, TMEM268, TMEM271, TMEM272, TMEM278, TMEM33, TMEM35A, TMEM35B, TMEM37, TMEM38A, TMEM38B, TMEM39A,
TMEM39B, TMEM40, TMEM41A, TMEM41B, TMEM42, TMEM43, TMEM44, TMEM45A, TMEM47, TMEM50A, TMEM50B, TMEM51, TMEM52, TMEM52B, TMEM53, TMEM54, TMEM59, TMEM59L, TMEM60, TMEM61, TMEM62, TMEM63A, TMEM63B, TMEM63C, TMEM64,
TMEM65, TMEM67, TMEM68, TMEM69, TMEM70, TMEM71, TMEM74, TMEM74B, TMEM79, TMEM80, TMEM82, TMEM86A, TMEM87A, TMEM87B, TMEM88, TMEM8B, TMEM9, TMEM91, TMEM92, TMEM94, TMEM95, TMEM97, TMEM98, TMEM9B, TMF1,
TMIE, TMIGD1, TMIGD3, TMLHE, TMOD1, TMOD2, TMOD3, TMPO, TMPPE, TMPRSS11D, TMPRSS11F, TMPRSS12, TMPRSS13, TMPRSS2, TMPRSS3, TMPRSS4, TMPRSS6, TMSB10, TMSB15A, TMSB15B, TMSB4X, TMSB4Y, TMT1A, TMT1B, TMTC1,
TMTC2, TMTC3, TMTC4, TMUB1, TMUB2, TMX1, TMX2, TMX3, TMX4, TNC, TNFAIP1, TNFAIP2, TNFAIP3, TNFAIP8, TNFRSF10A, TNFRSF10B, TNFRSF10C, TNFRSF10D, TNFRSF11A, TNFRSF11B, TNFRSF12A, TNFRSF14, TNFRSF18, TNFRSF19, TNFRSF1A,
TNFRSF1B, TNFRSF21, TNFRSF6B, TNFRSF8, TNFSF12, TNFSF13, TNFSF13B, TNFSF18, TNFSF4, TNFSF9, TNIK, TNIP1, TNIP2, TNIP3, TNK1, TNK2, TNKS, TNKS2, TNNC1, TNNC2, TNNI1, TNNI2, TNNI3, TNNI3K, TNNT1,
TNNT2, TNNT3, TNPO1, TNPO2, TNPO3, TNRC18, TNRC6A, TNRC6B, TNRC6C, TNS1, TNS2, TNS3, TNS4, TNXB, TOB1, TOB2, TOE1, TOGARAM1, TOLLIP, TOM1, TOM1L1, TOM1L2, TOMM20, TOMM20L, TOMM22,
TOMM34, TOMM40, TOMM40L, TOMM5, TOMM6, TOMM7, TOMM70, TONSL, TOP1, TOP1MT, TOP2A, TOP2B, TOP3A, TOP3B, TOP6BL, TOPBP1, TOPORS, TOR1A, TOR1AIP1, TOR1AIP2, TOR1B, TOR2A, TOR3A, TOR4A, TOX,
TOX2, TOX3, TOX4, TP53, TP53BP1, TP53BP2, TP53I11, TP53I13, TP53I3, TP53INP1, TP53INP2, TP53RK, TP53TG5, TP63, TP73, TPBG, TPBGL, TPCN1, TPCN2, TPD52, TPD52L1, TPD52L2, TPGS1, TPGS2, TPH2,
TPI1, TPK1, TPM1, TPM2, TPM3, TPM4, TPMT, TPP1, TPP2, TPPP, TPPP3, TPR, TPRA1, TPRG1, TPRG1L, TPRKB, TPRN, TPRX1, TPST1, TPST2, TPT1, TPX2, TRA2A, TRA2B, TRABD,
TRABD2A, TRABD2B, TRADD, TRAF1, TRAF2, TRAF3, TRAF3IP2, TRAF4, TRAF5, TRAF6, TRAF7, TRAFD1, TRAIP, TRAJ28, TRAJ54, TRAJ6, TRAJ7, TRAK1, TRAK2, TRAM1, TRAM1L1, TRAM2, TRANK1, TRAP1, TRAPPC1,
TRAPPC10, TRAPPC11, TRAPPC12, TRAPPC13, TRAPPC14, TRAPPC2, TRAPPC2B, TRAPPC2L, TRAPPC3, TRAPPC4, TRAPPC5, TRAPPC6A, TRAPPC6B, TRAPPC8, TRAPPC9, TRAV13-2, TRAV18, TRAV26-1, TRAV26-2, TRAV27, TRAV30, TRBJ1-4, TRBJ1-5, TRBJ2-1, TRBJ2-2,
TRBJ2-2P, TRBJ2-3, TRBJ2-4, TRBJ2-5, TRBJ2-6, TRBJ2-7, TRBV13, TRBV20-1, TRBV30, TRBV5-7, TRBV6-8, TRBV7-2, TRDJ1, TRDMT1, TREML1, TRERF1, TREX1, TREX2, TRGJP, TRGJP2, TRGV1, TRGV10, TRGV11, TRHDE, TRHR,
TRIAP1, TRIB1, TRIB2, TRIB3, TRIL, TRIM11, TRIM13, TRIM14, TRIM15, TRIM16, TRIM16L, TRIM17, TRIM2, TRIM21, TRIM23, TRIM24, TRIM25, TRIM26, TRIM27, TRIM28, TRIM3, TRIM32, TRIM33, TRIM35, TRIM36,
TRIM37, TRIM38, TRIM39, TRIM4, TRIM40, TRIM41, TRIM44, TRIM45, TRIM46, TRIM47, TRIM5, TRIM50, TRIM52, TRIM54, TRIM55, TRIM56, TRIM58, TRIM59, TRIM6, TRIM6-TRIM34, TRIM62, TRIM65, TRIM66, TRIM67, TRIM68,
TRIM69, TRIM7, TRIM71, TRIM72, TRIM8, TRIM9, TRIML2, TRIO, TRIOBP, TRIP10, TRIP11, TRIP12, TRIP13, TRIP4, TRIP6, TRIQK, TRIR, TRIT1, TRMO, TRMT1, TRMT10A, TRMT10B, TRMT10C, TRMT11, TRMT112,
TRMT13, TRMT1L, TRMT2A, TRMT2B, TRMT44, TRMT5, TRMT6, TRMT61A, TRMT61B, TRMT9B, TRMU, TRNAU1AP, TRNP1, TRNT1, TRO, TROAP, TRPA1, TRPC1, TRPC3, TRPC4, TRPC4AP, TRPC7, TRPM1, TRPM3, TRPM4,
TRPM7, TRPS1, TRPT1, TRPV2, TRPV3, TRRAP, TRUB1, TRUB2, TSACC, TSC1, TSC2, TSC22D1, TSC22D2, TSC22D3, TSC22D4, TSEN15, TSEN2, TSEN34, TSEN54, TSFM, TSG101, TSGA10, TSGA10IP, TSHR, TSHZ1,
TSHZ2, TSHZ3, TSKU, TSLIG1, TSLIG2, TSLIG3A, TSLIG3B, TSLIG3C, TSLP, TSN, TSNARE1, TSNAX, TSNAX-DISC1, TSNAXIP1, TSPAN1, TSPAN10, TSPAN11, TSPAN12, TSPAN13, TSPAN14, TSPAN15, TSPAN16, TSPAN17, TSPAN18, TSPAN19,
TSPAN2, TSPAN3, TSPAN31, TSPAN32, TSPAN33, TSPAN4, TSPAN5, TSPAN6, TSPAN7, TSPAN8, TSPAN9, TSPEAR, TSPO, TSPO2, TSPOAP1, TSPYL1, TSPYL2, TSPYL4, TSPYL5, TSPYL6, TSR1, TSR2, TSR3, TSSC4, TSSK3,
TSSK6, TST, TSTD1, TSTD2, TSTD3P, TTBK1, TTBK2, TTC1, TTC12, TTC13, TTC14, TTC16, TTC17, TTC19, TTC21A, TTC21B, TTC22, TTC23, TTC23L, TTC27, TTC28, TTC29, TTC3, TTC31, TTC32,
TTC33, TTC38, TTC39A, TTC39B, TTC39C, TTC4, TTC5, TTC6, TTC7A, TTC7B, TTC8, TTC9, TTC9B, TTC9C, TTF1, TTF2, TTI1, TTI2, TTK, TTL, TTLL1, TTLL10, TTLL11, TTLL12, TTLL13,
TTLL3, TTLL4, TTLL5, TTLL6, TTLL7, TTLL9, TTPA, TTPAL, TTYH2, TTYH3, TUB, TUBA1A, TUBA1B, TUBA1C, TUBA4A, TUBA4B, TUBA8, TUBB, TUBB2A, TUBB2B, TUBB3, TUBB4A, TUBB4B, TUBB6, TUBB8,
TUBD1, TUBE1, TUBG1, TUBG2, TUBGCP2, TUBGCP3, TUBGCP4, TUBGCP5, TUBGCP6, TUFM, TUFT1, TULP2, TULP3, TULP4, TUNAR, TUSC1, TUSC2, TUSC3, TUT1, TUT4, TUT7, TVP23B, TVP23C, TWF1, TWF2,
TWIST1, TWIST2, TWNK, TWSG1, TXK, TXLNA, TXLNG, TXN, TXN2, TXNDC11, TXNDC12, TXNDC15, TXNDC16, TXNDC17, TXNDC2, TXNDC5, TXNDC8, TXNDC9, TXNIP, TXNL1, TXNL4A, TXNL4B, TXNRD1, TXNRD2, TXNRD3,
TYK2, TYMP, TYMS, TYRO3, TYROBP, TYRP1, TYSND1, TYW1, TYW1B, TYW2, TYW3, TYW5, TZMP1, U2AF1, U2AF1L4, U2AF2, U2SURP, UACA, UAP1, UAP1L1, UBA1, UBA2, UBA3, UBA5, UBA52,
UBA6, UBA7, UBAC1, UBAC2, UBALD1, UBALD2, UBAP1, UBAP1L, UBAP2, UBAP2L, UBASH3B, UBB, UBC, UBE2A, UBE2B, UBE2C, UBE2D1, UBE2D2, UBE2D3, UBE2D4, UBE2E1, UBE2E2, UBE2E3, UBE2F, UBE2F-SCLY,
UBE2G1, UBE2G2, UBE2H, UBE2I, UBE2J1, UBE2J2, UBE2K, UBE2L3, UBE2L5, UBE2L6, UBE2M, UBE2N, UBE2O, UBE2Q1, UBE2Q2, UBE2R2, UBE2S, UBE2T, UBE2V1, UBE2V2, UBE2W, UBE2Z, UBE3A, UBE3B, UBE3C,
UBE3D, UBE4A, UBE4B, UBFD1, UBIAD1, UBL3, UBL4A, UBL5, UBL7, UBLCP1, UBN1, UBN2, UBOX5, UBP1, UBQLN1, UBQLN2, UBQLN4, UBR1, UBR2, UBR3, UBR4, UBR5, UBR7, UBTD1, UBTD2,
UBTF, UBXN1, UBXN10, UBXN11, UBXN2A, UBXN2B, UBXN4, UBXN6, UBXN7, UBXN8, UCHL1, UCHL3, UCHL5, UCK1, UCK2, UCKL1, UCN, UCN2, UCP1, UCP2, UEVLD, UFC1, UFD1, UFL1, UFM1,
UFSP1, UFSP2, UGCG, UGDH, UGGT1, UGGT2, UGP2, UGT1A6, UGT2A3, UGT2B10, UGT2B7, UGT8, UHMK1, UHRF1, UHRF2, UIMC1, ULBP1, ULBP2, ULBP3, ULK1, ULK2, ULK3, ULK4, UMAD1, UMODL1,
UMPS, UNC119, UNC119B, UNC13A, UNC13B, UNC13D, UNC45A, UNC50, UNC5A, UNC5B, UNC5C, UNC5CL, UNC5D, UNC79, UNC80, UNC93B1, UNG, UNK, UNKL, UPF1, UPF2, UPF3A, UPF3B, UPK1B, UPK2,
UPK3A, UPK3B, UPK3BL1, UPP1, UPP2, UPRT, UQCC1, UQCC2, UQCC3, UQCC4, UQCC5, UQCC6, UQCR10, UQCR11, UQCRB, UQCRC1, UQCRC2, UQCRH, UQCRHL, UQCRQ, URB1, URB2, URGCP, URGCP-MRPS24, URI1,
URM1, UROD, UROS, USB1, USE1, USF1, USF2, USF3, USH1C, USH1G, USHBP1, USO1, USP1, USP10, USP11, USP12, USP13, USP14, USP15, USP16, USP18, USP19, USP2, USP20, USP21,
USP22, USP24, USP25, USP27X, USP28, USP3, USP30, USP31, USP32, USP33, USP34, USP35, USP36, USP37, USP38, USP39, USP4, USP40, USP41P, USP42, USP43, USP44, USP45, USP46, USP47,
USP48, USP49, USP5, USP51, USP53, USP54, USP6NL, USP7, USP8, USP9X, USPL1, UST, UTP11, UTP14A, UTP15, UTP18, UTP20, UTP23, UTP25, UTP3, UTP4, UTP6, UTRN, UTS2B, UTY,
UVRAG, UVSSA, UXS1, UXT, VAC14, VAMP1, VAMP2, VAMP3, VAMP4, VAMP5, VAMP7, VAMP8, VANGL1, VANGL2, VAPA, VAPB, VARS1, VARS2, VASH1, VASH2, VASN, VASP, VAT1, VAT1L, VAV1,
VAV2, VAV3, VAX1, VAX2, VCAM1, VCAN, VCF1, VCF2, VCL, VCP, VCPIP1, VCPKMT, VDAC1, VDAC2, VDAC3, VDR, VEGFA, VEGFB, VEGFC, VEPH1, VEZF1, VEZT, VGF, VGLL2, VGLL3,
VGLL4, VHL, VIL1, VILL, VIM, VIP, VIPAS39, VIPR1, VIPR2, VIRMA, VKORC1, VKORC1L1, VLDLR, VMA12, VMA21, VMA22, VMAC, VMO1, VMP1, VNN3P, VOPP1, VPS11, VPS13A, VPS13B, VPS13C,
VPS13D, VPS16, VPS18, VPS25, VPS26A, VPS26B, VPS26C, VPS28, VPS29, VPS33A, VPS33B, VPS35, VPS35L, VPS36, VPS37A, VPS37B, VPS37C, VPS37D, VPS39, VPS41, VPS45, VPS4A, VPS4B, VPS50, VPS51,
VPS52, VPS53, VPS54, VPS72, VPS8, VPS9D1, VRK1, VRK2, VRK3, VRTN, VSIG10, VSIG10L, VSIG2, VSIG8, VSIR, VSNL1, VSTM2A, VSTM2B, VSTM2L, VTA1, VTCN1, VTI1A, VTI1B, VTN, VWA1,
VWA2, VWA3A, VWA3B, VWA5A, VWA5B1, VWA5B2, VWA7, VWA8, VWC2, VWC2L, VWCE, VWDE, VWF, VXN, WAC, WAPL, WARS1, WARS2, WAS, WASF1, WASF2, WASF3, WASHC2A, WASHC2C, WASHC3,
WASHC4, WASHC5, WASL, WBP1, WBP11, WBP1L, WBP2, WBP2NL, WBP4, WDCP, WDFY1, WDFY2, WDFY3, WDFY4, WDHD1, WDPCP, WDR1, WDR11, WDR12, WDR13, WDR17, WDR18, WDR19, WDR20, WDR24,
WDR25, WDR26, WDR27, WDR3, WDR31, WDR33, WDR35, WDR36, WDR37, WDR38, WDR4, WDR41, WDR43, WDR44, WDR45, WDR45B, WDR46, WDR47, WDR48, WDR5, WDR53, WDR54, WDR55, WDR59, WDR5B,
WDR6, WDR62, WDR7, WDR70, WDR73, WDR74, WDR75, WDR76, WDR77, WDR81, WDR82, WDR83, WDR83OS, WDR86, WDR87, WDR89, WDR90, WDR91, WDR93, WDR97, WDSUB1, WDTC1, WEE1, WFDC13, WFDC3,
WFDC5, WFIKKN1, WFS1, WHAMM, WHR1, WHRN, WIPF1, WIPF2, WIPF3, WIPI1, WIPI2, WIZ, WLS, WNK1, WNK2, WNK3, WNK4, WNT1, WNT10A, WNT10B, WNT11, WNT16, WNT2, WNT2B, WNT4,
WNT5A, WNT5B, WNT6, WNT7A, WNT7B, WNT9A, WNT9B, WRAP53, WRAP73, WRN, WRNIP1, WSB1, WSB2, WSCD1, WSCD2, WT1, WTAP, WTIP, WWC1, WWC2, WWC3, WWOX, WWP1, WWP2, WWTR1,
XAB2, XAF1, XBP1, XDH, XIAP, XIRP2, XKR4, XKR5, XKR6, XKR7, XKR8, XKR9, XKRX, XPA, XPC, XPNPEP1, XPNPEP3, XPO1, XPO4, XPO5, XPO6, XPO7, XPOT, XPR1, XRCC1,
XRCC2, XRCC3, XRCC4, XRCC5, XRCC6, XRN1, XRN2, XRRA1, XTBD1, XXYLT1, XYLB, XYLT1, XYLT2, YAE1, YAF2, YAP1, YARS1, YARS2, YBEY, YBX1, YBX2, YBX3, YDJC, YEATS2, YEATS4,
YES1, YIF1A, YIF1B, YIPF1, YIPF2, YIPF3, YIPF4, YIPF5, YIPF6, YIPF7, YJU2, YJU2B, YKT6, YLPM1, YME1L1, YOD1, YPEL1, YPEL2, YPEL3, YPEL4, YPEL5, YRDC, YTHDC1, YTHDC2, YTHDF1,
YTHDF2, YTHDF3, YWHAB, YWHAE, YWHAG, YWHAH, YWHAQ, YWHAZ, YY1, YY1AP1, ZACN, ZAR1, ZAR1L, ZBBX, ZBED1, ZBED10P, ZBED11, ZBED3, ZBED4, ZBED5, ZBED6, ZBED8, ZBED8L, ZBP1, ZBTB1,
ZBTB10, ZBTB11, ZBTB12, ZBTB14, ZBTB16, ZBTB17, ZBTB18, ZBTB2, ZBTB20, ZBTB21, ZBTB22, ZBTB24, ZBTB25, ZBTB26, ZBTB3, ZBTB32, ZBTB33, ZBTB34, ZBTB35, ZBTB37, ZBTB38, ZBTB39, ZBTB4, ZBTB40, ZBTB41,
ZBTB42, ZBTB43, ZBTB44, ZBTB45, ZBTB46, ZBTB47, ZBTB48, ZBTB49, ZBTB5, ZBTB6, ZBTB7A, ZBTB7B, ZBTB7C, ZBTB8A, ZBTB8B, ZBTB9, ZC2HC1A, ZC2HC1C, ZC3H10, ZC3H11A, ZC3H11D, ZC3H12A, ZC3H12C, ZC3H12D, ZC3H13,
ZC3H14, ZC3H15, ZC3H18, ZC3H3, ZC3H4, ZC3H6, ZC3H7A, ZC3H7B, ZC3H8, ZC3HAV1, ZC3HAV1L, ZC3HC1, ZC4H2, ZCCHC10, ZCCHC12, ZCCHC14, ZCCHC17, ZCCHC18, ZCCHC2, ZCCHC24, ZCCHC4, ZCCHC7, ZCCHC8, ZCCHC9, ZCRB1,
ZCWPW1, ZCWPW2, ZDBF2, ZDHHC1, ZDHHC11, ZDHHC12, ZDHHC13, ZDHHC14, ZDHHC16, ZDHHC17, ZDHHC18, ZDHHC2, ZDHHC20, ZDHHC21, ZDHHC22, ZDHHC23, ZDHHC24, ZDHHC3, ZDHHC4, ZDHHC5, ZDHHC6, ZDHHC7, ZDHHC8, ZDHHC9, ZEB1,
ZEB2, ZER1, ZFAND1, ZFAND2A, ZFAND2B, ZFAND3, ZFAND4, ZFAND5, ZFAND6, ZFAT, ZFC3H1, ZFHX2, ZFHX3, ZFHX4, ZFP1, ZFP14, ZFP2, ZFP28, ZFP3, ZFP30, ZFP36, ZFP36L1, ZFP36L2, ZFP37, ZFP41,
ZFP42, ZFP62, ZFP64, ZFP69, ZFP69B, ZFP82, ZFP90, ZFP91, ZFP91-CNTF, ZFPL1, ZFPM1, ZFPM2, ZFR, ZFR2, ZFTA, ZFTRAF1, ZFX, ZFY, ZFYVE1, ZFYVE16, ZFYVE19, ZFYVE21, ZFYVE26, ZFYVE27, ZFYVE28,
ZFYVE9, ZG16B, ZGPAT, ZGRF1, ZHX1, ZHX1-C8orf76, ZHX2, ZHX3, ZIC1, ZIC2, ZIC3, ZIC4, ZIC5, ZIK1, ZIM2, ZKSCAN1, ZKSCAN2, ZKSCAN3, ZKSCAN4, ZKSCAN5, ZKSCAN7, ZKSCAN8, ZMAT1, ZMAT2, ZMAT3,
ZMAT4, ZMAT5, ZMIZ1, ZMIZ2, ZMPSTE24, ZMYM1, ZMYM2, ZMYM3, ZMYM4, ZMYM5, ZMYM6, ZMYND10, ZMYND11, ZMYND12, ZMYND15, ZMYND19, ZMYND8, ZNF10, ZNF100, ZNF101, ZNF106, ZNF107, ZNF112, ZNF114, ZNF117,
ZNF12, ZNF121, ZNF124, ZNF132, ZNF133, ZNF134, ZNF135, ZNF136, ZNF138, ZNF14, ZNF140, ZNF141, ZNF142, ZNF143, ZNF146, ZNF148, ZNF154, ZNF155, ZNF16, ZNF160, ZNF165, ZNF169, ZNF17, ZNF174, ZNF175,
ZNF177, ZNF18, ZNF180, ZNF181, ZNF182, ZNF184, ZNF185, ZNF189, ZNF19, ZNF195, ZNF197, ZNF2, ZNF20, ZNF200, ZNF202, ZNF205, ZNF207, ZNF211, ZNF212, ZNF213, ZNF214, ZNF215, ZNF217, ZNF219, ZNF221,
ZNF222, ZNF223, ZNF224, ZNF225, ZNF226, ZNF227, ZNF229, ZNF23, ZNF230, ZNF232, ZNF233, ZNF234, ZNF235, ZNF236, ZNF239, ZNF24, ZNF248, ZNF25, ZNF250, ZNF251, ZNF253, ZNF254, ZNF256, ZNF257, ZNF26,
ZNF260, ZNF263, ZNF264, ZNF266, ZNF267, ZNF268, ZNF273, ZNF274, ZNF275, ZNF276, ZNF277, ZNF28, ZNF280A, ZNF280B, ZNF280C, ZNF280D, ZNF281, ZNF282, ZNF283, ZNF284, ZNF285, ZNF286A, ZNF286B, ZNF287, ZNF292,
ZNF296, ZNF3, ZNF30, ZNF300, ZNF302, ZNF304, ZNF311, ZNF316, ZNF317, ZNF318, ZNF319, ZNF32, ZNF320, ZNF321P, ZNF322, ZNF324, ZNF324B, ZNF326, ZNF329, ZNF331, ZNF333, ZNF334, ZNF335, ZNF337, ZNF33A,
ZNF33B, ZNF34, ZNF341, ZNF343, ZNF345, ZNF346, ZNF347, ZNF35, ZNF350, ZNF354A, ZNF354B, ZNF354C, ZNF358, ZNF362, ZNF365, ZNF366, ZNF367, ZNF37A, ZNF382, ZNF383, ZNF384, ZNF385A, ZNF385B, ZNF385C, ZNF385D,
ZNF391, ZNF394, ZNF395, ZNF396, ZNF397, ZNF398, ZNF404, ZNF407, ZNF408, ZNF41, ZNF410, ZNF414, ZNF416, ZNF417, ZNF418, ZNF419, ZNF420, ZNF423, ZNF425, ZNF426, ZNF428, ZNF429, ZNF43, ZNF430, ZNF431,
ZNF432, ZNF433, ZNF436, ZNF438, ZNF439, ZNF44, ZNF440, ZNF441, ZNF442, ZNF443, ZNF444, ZNF445, ZNF446, ZNF449, ZNF45, ZNF451, ZNF454, ZNF460, ZNF461, ZNF462, ZNF467, ZNF468, ZNF470, ZNF471, ZNF473,
ZNF474, ZNF479, ZNF48, ZNF480, ZNF483, ZNF484, ZNF485, ZNF486, ZNF487, ZNF488, ZNF490, ZNF491, ZNF492, ZNF493, ZNF496, ZNF497, ZNF500, ZNF501, ZNF502, ZNF503, ZNF506, ZNF507, ZNF510, ZNF511, ZNF511-PRAP1,
ZNF512, ZNF512B, ZNF513, ZNF514, ZNF516, ZNF517, ZNF518A, ZNF518B, ZNF519, ZNF521, ZNF524, ZNF525, ZNF526, ZNF527, ZNF528, ZNF529, ZNF530, ZNF532, ZNF534, ZNF536, ZNF540, ZNF543, ZNF544, ZNF546, ZNF547,
ZNF548, ZNF549, ZNF550, ZNF551, ZNF552, ZNF554, ZNF555, ZNF556, ZNF557, ZNF558, ZNF559, ZNF561, ZNF562, ZNF563, ZNF564, ZNF565, ZNF566, ZNF567, ZNF568, ZNF569, ZNF57, ZNF570, ZNF571, ZNF572, ZNF573,
ZNF574, ZNF575, ZNF576, ZNF577, ZNF578, ZNF579, ZNF580, ZNF581, ZNF582, ZNF583, ZNF584, ZNF585A, ZNF585B, ZNF586, ZNF587, ZNF587B, ZNF589, ZNF592, ZNF593, ZNF594, ZNF595, ZNF596, ZNF597, ZNF598, ZNF599,
ZNF600, ZNF605, ZNF606, ZNF607, ZNF608, ZNF609, ZNF610, ZNF611, ZNF613, ZNF614, ZNF615, ZNF616, ZNF618, ZNF619, ZNF620, ZNF621, ZNF622, ZNF623, ZNF624, ZNF625, ZNF625-ZNF20, ZNF626, ZNF627, ZNF628, ZNF629,
ZNF630, ZNF638, ZNF639, ZNF641, ZNF644, ZNF646, ZNF649, ZNF652, ZNF653, ZNF654, ZNF655, ZNF66, ZNF660, ZNF664, ZNF665, ZNF667, ZNF668, ZNF669, ZNF670, ZNF670-ZNF695, ZNF671, ZNF672, ZNF674, ZNF675, ZNF677,
ZNF678, ZNF680, ZNF681, ZNF682, ZNF683, ZNF684, ZNF687, ZNF688, ZNF689, ZNF69, ZNF691, ZNF692, ZNF695, ZNF696, ZNF697, ZNF699, ZNF7, ZNF70, ZNF700, ZNF701, ZNF703, ZNF704, ZNF706, ZNF707, ZNF708,
ZNF709, ZNF71, ZNF710, ZNF711, ZNF713, ZNF714, ZNF717, ZNF718, ZNF721, ZNF724, ZNF726, ZNF730, ZNF732, ZNF736, ZNF737, ZNF738, ZNF74, ZNF740, ZNF746, ZNF747, ZNF749, ZNF750, ZNF75A, ZNF75D, ZNF76,
ZNF761, ZNF763, ZNF764, ZNF765, ZNF766, ZNF768, ZNF77, ZNF770, ZNF771, ZNF772, ZNF773, ZNF774, ZNF775, ZNF776, ZNF777, ZNF778, ZNF780A, ZNF780B, ZNF781, ZNF782, ZNF783, ZNF784, ZNF785, ZNF786, ZNF787,
ZNF788P, ZNF789, ZNF79, ZNF790, ZNF791, ZNF792, ZNF793, ZNF799, ZNF8, ZNF800, ZNF804A, ZNF804B, ZNF805, ZNF808, ZNF81, ZNF813, ZNF814, ZNF816, ZNF821, ZNF823, ZNF827, ZNF829, ZNF83, ZNF830, ZNF831,
ZNF836, ZNF837, ZNF839, ZNF84, ZNF841, ZNF843, ZNF844, ZNF845, ZNF846, ZNF85, ZNF850, ZNF852, ZNF853, ZNF860, ZNF862, ZNF865, ZNF875, ZNF878, ZNF879, ZNF880, ZNF888, ZNF891, ZNF90, ZNF91, ZNF92,
ZNF93, ZNF98, ZNFX1, ZNG1C, ZNG1E, ZNHIT1, ZNHIT2, ZNHIT3, ZNHIT6, ZNRD2, ZNRF1, ZNRF2, ZNRF3, ZP1, ZP3, ZPR1, ZRANB2, ZRANB3, ZRSR2, ZSCAN1, ZSCAN10, ZSCAN12, ZSCAN16, ZSCAN18, ZSCAN2,
ZSCAN20, ZSCAN21, ZSCAN22, ZSCAN23, ZSCAN25, ZSCAN26, ZSCAN29, ZSCAN30, ZSCAN31, ZSCAN32, ZSCAN4, ZSCAN5A, ZSCAN5C, ZSCAN9, ZSWIM1, ZSWIM2, ZSWIM3, ZSWIM4, ZSWIM5, ZSWIM6, ZSWIM7, ZSWIM8, ZSWIM9, ZUP1, ZW10,
ZWILCH, ZWINT, ZXDC, ZYG11A, ZYG11B, ZYX, ZZEF1, ZZZ3

Transcription factor: SIN3A (SIN3 transcription regulator family member A)
